# 19261849-TableS4a

Organism: Homo sapiens
Source: Harmonizome dataset GeneSigDB Published Gene Signatures
Set type: PubMedID
Association: gene-PubMedID associations by PubMedID of publication reporting gene signature
Measurement: association by data aggregation

Genes (7):
- MYC (MYC proto-oncogene, bHLH transcription factor)
- KRAS (KRas proto-oncogene, GTPase)
- ERBB2 (erb-b2 receptor tyrosine kinase 2)
- CCNE1 (cyclin E1)
- EGFR (epidermal growth factor receptor)
- PIK3CA (phosphatidylinositol-4,5-bisphosphate 3-kinase catalytic subunit alpha)
- AURKA (aurora kinase A)

Study: PMID:19261849
Link: http://genesigdb.org/genesigdb/signaturedetail.jsp?signatureId=19261849-TableS4a
